GO term: pristanoyl-CoA oxidase activity
Species: Canis lupus familiaris
Database: Gene Ontology annotations
Description: Catalysis of the reaction: (2S)-pristanoyl-CoA + O2 = (2E)-pristenoyl-CoA + H2O2.
Identifier: GO:0016402
Parent terms: is a acyl-CoA oxidase activity
Aspect: molecular function
Evidence codes: IBA biological aspect of ancestor; IEA electronic annotation

Genes annotated directly (1):
- ACOX3 (acyl-CoA oxidase 3, pristanoyl): enables, IBA; IEA
